Category: Signaling: lipid: phospholipase: other
Species: Caenorhabditis elegans
Database: WormCat

Genes (8):
- ath-1 (palmitoyl-protein hydrolase)
- dagl-2 (sn-1-specific diacylglycerol lipase)
- mtm-5 (Myotubularin-related protein 5)
- mtm-9 (Myotubularin-related protein 9)
- nape-1 (N-acyl-phosphatidylethanolamine-hydrolyzing phospholipase D 1)
- nape-2 (N-acyl-phosphatidylethanolamine-hydrolyzing phospholipase D 2)
- ocrl-1 (Rho-GAP domain-containing protein)
- T05C3.6 (Carb-bd_dom_fam9 domain-containing protein;PLD phosphodiesterase domain-containing protein)
